# P02741 Flavin biosynthesis

Organism: Homo sapiens
Source: miEAA, miRWalk Pathways mature

microRNAs (3):
hsa-miR-103a-3p, hsa-miR-16-5p, hsa-miR-186-5p
